Gene list: Cancer of Nasopharynx
Species: Homo sapiens
Database: Enrichr library DisGeNET
Set type: genes associated with a disease
Resource: https://www.disgenet.org

Genes (61):
ABCC1, ADAMTS9, ANXA2, APC, BCL2, BPIFA1, CCAT1, CDH1, CYP2A6, EDNRA, EGFR, ERCC1, ETS1, F11R, FLNA, GJA1, GORASP1, GSTM1, GSTT1, HGF, HLA-DRB1, HLA-DRB4, IL23R, IL6, MAP2K7,
MARCKSL1, MDC1, MECOM, MIR100, MIR145, MIR21, MMP2, MMP9, NFKB1, NFKBIA, NNMT, OSCP1, PDLIM7, PIK3CA, PIK3CB, PIK3CD, PIK3CG, PLK1, RASSF2, RELA, SAA1, SLIT2, SMAD3, STAT3, SYT1,
TERT, TNFRSF10A, TNFRSF19, TP53, TRIP6, VEGFA, WIF1, WLS, WNK1, XRCC3, YBX1
